Factor: Ndf (Nucleosome-destabilizing factor)
Species: Drosophila melanogaster
Database: GTRD 18.06
Method: at least one ChIP-seq meta-cluster of the factor in the promoter, -1000 to +100 bp from the transcription start site

Bound genes (29):
- Asap (ArfGAP with SH3 domain, ankyrin repeat and PH domain)
- Bacc (Bacchus)
- bi (bifid)
- CG12290 (uncharacterized protein)
- CG1806 (uncharacterized protein)
- CG31855 (uncharacterized protein)
- CG7985 (uncharacterized protein)
- Glyp (Glycogen phosphorylase)
- GstE12 (Glutathione S transferase E12)
- Hmgcr (HMG Coenzyme A reductase)
- Hsp70Ba (Heat shock protein 70 Ba)
- jbug (jitterbug)
- lncRNA:CR46258 (long non-coding RNA:CR46258)
- lola (longitudinals lacking)
- noc (no ocelli)
- Pde8 (Phosphodiesterase 8)
- Pgk (Phosphoglycerate kinase)
- ps (pasilla)
- shot (short stop)
- skd (skuld)
- sob (sister of odd and bowl)
- STUB1 (STIP1 homology and U-box containing protein 1)
- Syp (Syncrip)
- TBC1D16 (TBC1 domain family member 16)
- tkv (thickveins)
- Tlk (Tousled-like kinase)
- Ubqn (Ubiquilin)
- ush (u-shaped)
- wrd (well-rounded)
